# regulation of ovulation (GO:0060278)

Organism: Caenorhabditis elegans
Source: WormEnrichr library GO Biological Process GeneRIF
Set type: genes linked to the term through PubMed papers that mention both

Genes (19):
alg-1, alg-2, cav-1, daf-16, egrh-1, fli-1, fos-1, hlh-11, jun-1, pash-1, plc-1, png-1, rab-11.1, rad-23, rho-1, spe-38, sup-37, tax-6, vav-1
